# cis-stilbene-oxide hydrolase activity

Organism: Mus musculus
Source: Gene Ontology annotations
Aspect: molecular function
Evidence codes: IEA electronic annotation; ISO sequence orthology; ISS sequence or structural similarity

Catalysis of the reaction: cis-stilbene oxide + H2O = (+)-(1R,2R)-1,2-diphenylethane-1,2-diol.

Genes annotated directly (1):
- Ephx1 (epoxide hydrolase 1, microsomal): enables, IEA; ISS; ISO

Identifier: GO:0033961
Parent terms: is a epoxide hydrolase activity
